microRNA set: proteoglycan metabolic process (GO:0006029)
Species: Homo sapiens
Database: miEAA, GO Annotations indirect mature

microRNAs (123):
hsa-miR-106a-3p, hsa-miR-1247-3p, hsa-miR-1258, hsa-miR-1261, hsa-miR-1262, hsa-miR-1297, hsa-miR-1301-3p, hsa-miR-1304-3p, hsa-miR-1304-5p, hsa-miR-1307-3p, hsa-miR-1343-3p, hsa-miR-148a-3p, hsa-miR-148b-3p, hsa-miR-152-3p, hsa-miR-1587, hsa-miR-1825, hsa-miR-1827, hsa-miR-183-5p, hsa-miR-186-5p, hsa-miR-190a-3p, hsa-miR-1910-3p, hsa-miR-1913, hsa-miR-1976, hsa-miR-23a-5p, hsa-miR-23b-5p,
hsa-miR-2467-3p, hsa-miR-25-3p, hsa-miR-26a-5p, hsa-miR-26b-5p, hsa-miR-298, hsa-miR-3133, hsa-miR-3147, hsa-miR-3161, hsa-miR-3189-5p, hsa-miR-32-5p, hsa-miR-324-3p, hsa-miR-335-5p, hsa-miR-339-5p, hsa-miR-361-3p, hsa-miR-3612, hsa-miR-3620-5p, hsa-miR-363-3p, hsa-miR-3665, hsa-miR-367-3p, hsa-miR-3681-5p, hsa-miR-376b-5p, hsa-miR-376c-5p, hsa-miR-377-5p, hsa-miR-382-5p, hsa-miR-3914,
hsa-miR-3978, hsa-miR-4257, hsa-miR-4259, hsa-miR-4279, hsa-miR-4284, hsa-miR-4421, hsa-miR-4465, hsa-miR-4533, hsa-miR-4536-5p, hsa-miR-4537, hsa-miR-4635, hsa-miR-4638-5p, hsa-miR-4649-3p, hsa-miR-4674, hsa-miR-4684-3p, hsa-miR-4684-5p, hsa-miR-4701-3p, hsa-miR-4722-3p, hsa-miR-4722-5p, hsa-miR-4758-3p, hsa-miR-4768-3p, hsa-miR-4772-3p, hsa-miR-495-5p, hsa-miR-5001-3p, hsa-miR-500a-3p,
hsa-miR-5011-5p, hsa-miR-508-5p, hsa-miR-5186, hsa-miR-542-3p, hsa-miR-548c-3p, hsa-miR-5571-5p, hsa-miR-558, hsa-miR-5697, hsa-miR-5699-3p, hsa-miR-5699-5p, hsa-miR-593-3p, hsa-miR-6086, hsa-miR-650, hsa-miR-6511a-5p, hsa-miR-6512-3p, hsa-miR-657, hsa-miR-660-3p, hsa-miR-6720-5p, hsa-miR-6727-3p, hsa-miR-6736-5p, hsa-miR-6741-3p, hsa-miR-6742-3p, hsa-miR-6747-3p, hsa-miR-6765-5p, hsa-miR-6776-5p,
hsa-miR-6778-3p, hsa-miR-6783-3p, hsa-miR-6791-3p, hsa-miR-6808-5p, hsa-miR-6818-3p, hsa-miR-6829-3p, hsa-miR-6836-3p, hsa-miR-6849-3p, hsa-miR-6849-5p, hsa-miR-6852-5p, hsa-miR-6890-3p, hsa-miR-6893-5p, hsa-miR-6895-3p, hsa-miR-7153-3p, hsa-miR-7160-5p, hsa-miR-766-3p, hsa-miR-767-5p, hsa-miR-7977, hsa-miR-891a-3p, hsa-miR-92a-3p, hsa-miR-92b-3p, hsa-miR-939-3p, hsa-miR-940
